Organism: Homo sapiens
Source: Orphanet rare diseases and associated genes

Associated genes (1):
- ITPR2 (inositol 1,4,5-trisphosphate receptor type 2): disease-causing germline mutation(s) (loss of function), PMID:25329695

Disease: Isolated generalized anhidrosis with normal sweat glands
A rare genetic skin disease characterized by congenital generalized anhidrosis resulting in severe heat intolerance, due to functionally impaired eccrine sweat production. Skin biopsy reveals normal morphology and number of sweat glands. Dental, hair, nail, or other skin or extracutaneous anomalies are absent.
Identifier: ORPHA:468666
Parent terms: is a Other genetic dermis disorder; is a Genetic subcutaneous tissue disorder; is a Other dermis disorder; is a Subcutaneous tissue disease
